Organism: Homo sapiens
Source: Harmonizome dataset GeneRIF Biological Term Annotations
Set type: biological term
Association: gene-biological term associations from literature-supported statements describing functions of genes
Measurement: association by literature curation

Genes (7):
- TNFSF13B (TNF superfamily member 13b)
- PTK2 (protein tyrosine kinase 2)
- ARRB2 (arrestin beta 2)
- PRKCA (protein kinase C alpha)
- MBL2 (mannose binding lectin 2)
- TNFSF13 (TNF superfamily member 13)
- EZR (ezrin)

Set: cryptococcal
